# PMC4642629-12864 2015 2169 MOESM10 ESM.xlsx-Hs TSS Peaks Vs ZF-Schödel Genes With Peaks - 1Kb From TSS CREBZF

Organism: Homo sapiens
Source: Enrichr library Rummagene transcription factors
Set type: gene sets mined from supplementary tables of open-access papers
Resource: https://rummagene.com/

Genes (117):
- AGPAT5 (1-acylglycerol-3-phosphate O-acyltransferase 5)
- AKAP10 (A-kinase anchoring protein 10)
- ALDOC (aldolase, fructose-bisphosphate C)
- ALOXE3 (arachidonate epidermal lipoxygenase 3)
- ANKRD37 (ankyrin repeat domain 37)
- ANKZF1 (ankyrin repeat and zinc finger peptidyl tRNA hydrolase 1)
- BHLHE40 (basic helix-loop-helix family member e40)
- BRK1 (BRICK1 subunit of SCAR/WAVE actin nucleating complex)
- BUD23 (BUD23 rRNA methyltransferase and ribosome maturation factor)
- CA9 (carbonic anhydrase 9)
- CDC73 (cell division cycle 73)
- CHURC1-FNTB (CHURC1-FNTB readthrough)
- CLK3 (CDC like kinase 3)
- COX20 (cytochrome c oxidase assembly factor COX20)
- CRKL (CRK like proto-oncogene, adaptor protein)
- DARS1 (aspartyl-tRNA synthetase 1)
- DDIT4 (DNA damage inducible transcript 4)
- DDX50 (DExD-box helicase 50)
- DENND1A (DENN domain containing 1A)
- DHRS13 (dehydrogenase/reductase 13)
- DNAJC30 (DnaJ heat shock protein family (Hsp40) member C30)
- DYRK1B (dual specificity tyrosine phosphorylation regulated kinase 1B)
- ENO1 (enolase 1)
- ERCC6L2 (ERCC excision repair 6 like 2)
- FAM110C (family with sequence similarity 110 member C)
- FAM162A (family with sequence similarity 162 member A)
- FBL (fibrillarin rRNA 2'-O-methyltransferase)
- FEM1C (fem-1 homolog C)
- FKBP15 (FKBP prolyl isomerase family member 15)
- FNTB (farnesyltransferase, CAAX box, subunit beta)
- GAPDH (glyceraldehyde-3-phosphate dehydrogenase)
- GBE1 (1,4-alpha-glucan branching enzyme 1)
- GOLGA1 (golgin A1)
- GTF2IRD2 (GTF2I repeat domain containing 2)
- GTF2IRD2B (GTF2I repeat domain containing 2B)
- GUK1 (guanylate kinase 1)
- HDHD5 (haloacid dehalogenase like hydrolase domain containing 5)
- HILPDA (hypoxia inducible lipid droplet associated)
- HK2 (hexokinase 2)
- IBA57 (iron-sulfur cluster assembly factor IBA57)
- INSIG2 (insulin induced gene 2)
- INTS1 (integrator complex subunit 1)
- JMJD6 (jumonji domain containing 6, arginine demethylase and lysine hydroxylase)
- KDM3A (lysine demethylase 3A)
- KDM4B (lysine demethylase 4B)
- LONP1 (lon peptidase 1, mitochondrial)
- LPIN3 (lipin 3)
- MAML1 (mastermind like transcriptional coactivator 1)
- MAP1LC3B (microtubule associated protein 1 light chain 3 beta)
- MAP1LC3B2 (microtubule associated protein 1 light chain 3 beta 2)
- MAPK6 (mitogen-activated protein kinase 6)
- MIF (macrophage migration inhibitory factor)
- MIX23 (mitochondrial matrix import factor 23)
- MPI (mannose phosphate isomerase)
- MSANTD3 (Myb/SANT DNA binding domain containing 3)
- MTCH2 (mitochondrial carrier 2)
- NAMPT (nicotinamide phosphoribosyltransferase)
- NARF (nuclear prelamin A recognition factor)
- NCOA5 (nuclear receptor coactivator 5)
- NUP58 (nucleoporin 58)
- ODR4 (odr-4 GPCR localization factor homolog)
- OXSM (3-oxoacyl-ACP synthase, mitochondrial)
- OXSR1 (oxidative stress responsive kinase 1)
- P4HA1 (prolyl 4-hydroxylase subunit alpha 1)
- P4HA2 (prolyl 4-hydroxylase subunit alpha 2)
- PARD6B (par-6 family cell polarity regulator beta)
- PDK1 (pyruvate dehydrogenase kinase 1)
- PFKFB4 (6-phosphofructo-2-kinase/fructose-2,6-biphosphatase 4)
- PFKL (phosphofructokinase, liver type)
- PGAM1 (phosphoglycerate mutase 1)
- PGAM4 (phosphoglycerate mutase family member 4)
- PLOD2 (procollagen-lysine,2-oxoglutarate 5-dioxygenase 2)
- POFUT4 (protein O-fucosyltransferase 4)
- POU2F1 (POU class 2 homeobox 1)
- PPP1CB (protein phosphatase 1 catalytic subunit beta)
- PPP1R14B (protein phosphatase 1 regulatory inhibitor subunit 14B)
- PPP1R21 (protein phosphatase 1 regulatory subunit 21)
- PPP1R3C (protein phosphatase 1 regulatory subunit 3C)
- PPP2R1A (protein phosphatase 2 scaffold subunit Aalpha)
- PSMD6 (proteasome 26S subunit, non-ATPase 6)
- RAB6A (RAB6A, member RAS oncogene family)
- RAB6C (RAB6C, member RAS oncogene family)
- RAB6D (RAB6D, member RAS oncogene family)
- RAD51B (RAD51 paralog B)
- RAN (RAN, member RAS oncogene family)
- RAPGEF6 (Rap guanine nucleotide exchange factor 6)
- RASEF (RAS and EF-hand domain containing)
- RBPJ (recombination signal binding protein for immunoglobulin kappa J region)
- RDH11 (retinol dehydrogenase 11)
- RIT1 (Ras like without CAAX 1)
- RNF126 (ring finger protein 126)
- RSBN1 (round spermatid basic protein 1)
- S100A10 (S100 calcium binding protein A10)
- SCD (stearoyl-CoA desaturase)
- SEC61G (SEC61 translocon subunit gamma)
- SEPTIN7 (septin 7)
- SIAH2 (siah E3 ubiquitin protein ligase 2)
- SLC31A1 (solute carrier family 31 member 1)
- SLC35E1 (solute carrier family 35 member E1)
- SMC2 (structural maintenance of chromosomes 2)
- SNAPC3 (small nuclear RNA activating complex polypeptide 3)
- SRSF3 (serine and arginine rich splicing factor 3)
- STC2 (stanniocalcin 2)
- TFRC (transferrin receptor)
- TMEM18 (transmembrane protein 18)
- TMEM45A (transmembrane protein 45A)
- TPR (translocated promoter region, nuclear basket protein)
- TPT1 (tumor protein, translationally-controlled 1)
- TPT1P8 (TPT1 pseudogene 8)
- TRIM33 (tripartite motif containing 33)
- TRIM37 (tripartite motif containing 37)
- TRIOBP (TRIO and F-actin binding protein)
- UBA6 (ubiquitin like modifier activating enzyme 6)
- UBE2V2 (ubiquitin conjugating enzyme E2 V2)
- VDAC1 (voltage dependent anion channel 1)
- WSB1 (WD repeat and SOCS box containing 1)
- ZNF292 (zinc finger protein 292)

Study: PMC4642629
